Siniperca knerii: curated Gene Ontology annotations
Source: UniProt-GOA
Evidence codes: ISS sequence or structural similarity

cytoplasm (cellular component, GO:0005737)
- rpl15 (Large ribosomal subunit protein eL15): located in, ISS
